# dermatofibrosarcoma protuberans

Organism: Homo sapiens
Source: Rat Genome Database disease ontology annotations
Evidence codes: IAGP association of genotype and phenotype

A fibrosarcoma that is located in the dermis laryer of the skin and that begins as a hard nodule and grows slowly.

Genes annotated directly (2):
- COL1A1 (collagen type I alpha 1 chain): IAGP PMID:12641779; IAGP PMID:22153773
- PDGFB (platelet derived growth factor subunit B): IAGP PMID:12641779; IAGP from ClinVar PMID:25741868

Identifier: DOID:3507
Synonyms: Bednar's tumor; Bednar tumor; Darier Ferrand Tumor; Darier Hoffmann Tumor; dermatofibrosarcoma; Dermatofibrosarcoma Protuberans, Giant Cell
Parent terms: is a fibrosarcoma
